CLCA1 (Homo sapiens): relations recorded in MSigDB transcription factor motif sets

CLCA1 has its expression controlled by FOXF2; PAX4.